ZBTB26 (Homo sapiens): relations recorded in MSigDB transcription factor motif sets

ZBTB26 has its expression controlled by GABPA; GABPB1; GABPB2; MAZ; MYB.